microRNA set: 2-oxoglutarate metabolic process (GO:0006103)
Species: Mus musculus
Database: miEAA, GO Annotations indirect mature

microRNAs (44):
- mmu-miR-466e-3p
- mmu-miR-291a-3p
- mmu-miR-5127
- mmu-miR-425-5p
- mmu-miR-129-2-3p
- mmu-miR-126a-5p
- mmu-miR-669m-3p
- mmu-miR-3064-5p
- mmu-miR-674-5p
- mmu-miR-295-3p
- mmu-miR-136-5p
- mmu-miR-302a-3p
- mmu-miR-466l-3p
- mmu-miR-3110-5p
- mmu-miR-302d-3p
- mmu-miR-291b-5p
- mmu-miR-30e-5p
- mmu-miR-297b-3p
- mmu-miR-466d-3p
- mmu-miR-129-1-3p
- mmu-miR-3085-3p
- mmu-miR-590-3p
- mmu-miR-509-5p
- mmu-miR-3097-3p
- mmu-miR-340-5p
- mmu-miR-302b-3p
- mmu-miR-467g
- mmu-miR-466g
- mmu-miR-664-3p
- mmu-miR-150-5p
- mmu-miR-3473d
- mmu-miR-24-3p
- mmu-miR-105
- mmu-miR-466a-3p
- mmu-miR-541-5p
- mmu-miR-1896
- mmu-miR-294-3p
- mmu-miR-717
- mmu-miR-181a-5p
- mmu-miR-34b-5p
- mmu-miR-291a-5p
- mmu-miR-467f
- mmu-miR-5125
- mmu-miR-466n-3p
